Set: Abnormal Glossopharyngeal Nerve Morphology MP:0001073
Species: Mus musculus
Database: Enrichr library MGI Mammalian Phenotype Level 4 2024
Set type: genes associated with a phenotype
Resource: http://www.informatics.jax.org/

Genes (13):
- Plxna4 (plexin A4)
- Tbx1 (T-box 1)
- Nrg1 (neuregulin 1)
- Hoxa2 (homeobox A2)
- Megf8 (multiple EGF-like-domains 8)
- Erbb2 (erb-b2 receptor tyrosine kinase 2)
- Arhgap35 (Rho GTPase activating protein 35)
- Hoxa1 (homeobox A1)
- Hoxa3 (homeobox A3)
- Lmx1a (LIM homeobox transcription factor 1 alpha)
- Erbb4 (erb-b2 receptor tyrosine kinase 4)
- Fbln1 (fibulin 1)
- Egr2 (early growth response 2)
